Set: PMC3470785-NIHMS377161-supplement-3.pdf-320-HBP1 HBP1
Species: Homo sapiens
Database: Enrichr library Rummagene transcription factors
Study: PMC3470785
Set type: gene sets mined from supplementary tables of open-access papers
Resource: https://rummagene.com/

Genes (53):
ADAT1, AQP7, AQP7B, AQP7P3, ARPC2, AUTS2, CNBD2, CNTFR, CSPG4, CTSL, CTSV, DKK3, FLVCR1, GATB, GSTK1, IER5, IFNA1, IFNA10, IFNA13, IFNA14, IFNA16, IFNA17, IFNA2, IFNA21, IFNA4,
IFNA5, IFNA6, IFNA7, IFNA8, ILF2, LRBA, MAGEB18, MECOM, MED21, MOCS3, MRPL52, MYOZ3, NAPA, P2RX5, PCMTD2, PKIG, PSMD1, PTPRF, RB1, RPS6KA2, RTN3, SLC26A2, TACC3, TECR, TTF2,
UQCRC2, VPS37A, ZMAT5
